# HIST1H2AD

Organism: Homo sapiens
Source: miEAA, miRTarBase mature

microRNAs (21):
hsa-miR-363-5p, hsa-miR-8087, hsa-miR-2053, hsa-miR-146a-3p, hsa-miR-6756-5p, hsa-miR-1276, hsa-miR-208a-3p, hsa-miR-331-3p, hsa-miR-760, hsa-miR-6745, hsa-miR-499a-5p, hsa-miR-6822-3p, hsa-miR-1293, hsa-miR-8057, hsa-miR-4483, hsa-miR-4432, hsa-miR-34a-5p, hsa-miR-6766-5p, hsa-miR-5693, hsa-miR-208b-3p, hsa-miR-4766-5p
